Organism: Homo sapiens
Source: GenCC gene-disease validity submissions

Genes (6):
- EGLN1 (egl-9 family hypoxia inducible factor 1): supportive (autosomal dominant, Orphanet) PMID:16407130 PMID:24115288
- EPO (erythropoietin): supportive (autosomal dominant, Orphanet) PMID:29514032
- HBA1 (hemoglobin subunit alpha 1): supportive (autosomal dominant, Orphanet) PMID:34440325
- HBB (hemoglobin subunit beta): supportive (autosomal dominant, Orphanet) PMID:34440325
- HBA2 (hemoglobin subunit alpha 2): supportive (autosomal dominant, Orphanet) PMID:34440325
- EPAS1 (endothelial PAS domain protein 1): supportive (autosomal dominant, Orphanet) PMID:18184961 PMID:24115288

Disease: autosomal dominant secondary polycythemia
Identifier: MONDO:0016599
